Mlxipl (MLX interacting protein-like)
Mus musculus, DoRothEA, low-confidence levels D and E

Confidence scale: A (highest, curated) to E (lowest, predicted from motifs or co-expression)

Confidence E, negative mode of regulation (404):
1600014C10Rik, 2310022A10Rik, A530016L24Rik, Aacs, Abca9, Abcc2, Abcd2, Abhd15, Acaa2, Acacb, Acadl, Acads, Acsl1, Acss2, Acvr1c, Acvrl1, Adhfe1, Adipoq, Adra1a, Adrb1, Aff4, Agpat2, Agtrap, Aifm2, Aifm3,
Aldh1l1, Alg1, Alpk3, Angptl8, Aoc3, Ap3b2, Apbb1ip, Apex1, Aqp7, Arfgef2, Arhgef16, Arpc5, Aspa, Aspg, Atp1a2, Atp6v1a, Atp6v1h, AW549877, Azgp1, B4galnt3, Bank1, Bax, BC024978, Best1, Bloc1s1,
Bmp1, Bnc1, Bok, C1qtnf1, C2, C3, Cacna2d4, Calb2, Camk1, Camp, Capn12, Cbfa2t3, Cbs, Cbx6, Ccar1, Ccdc69, Ccnt1, Cd248, Cd34, Cd38, Cdh20, Cdhr5, Cdkl3, Cdo1, Cebpa,
Cecr2, Celf6, Ces3a, Ces3b, Cfd, Chaf1a, Chic1, Chka, Chrd, Cidea, Cidec, Cimip2b, Clcn5, Cldn2, Clec4g, Cln3, Cntfr, Commd4, Coq4, Coq8a, Coro6, Cox14, Cplx1, Crb3, Cstb,
Ctif, Cxcl14, Cyb5a, Cyp4b1, Cyth3, Dctn4, Dennd6a, Dgat1, Dgat2, Dhps, Dnajc16, Drc3, Duoxa1, Dusp1, Dusp4, Dvl2, Efhb, Eif4b, Elane, Elmod3, Elovl3, Eme1, Epb42, F3, Faah,
Fabp4, Fabp9, Fads3, Fah, Fam117a, Fasn, Fdx2, Fer1l5, Fmr1, Fndc3a, Foxm1, Foxn4, Frmd4a, Fut1, Fyb2, Fzd4, G0s2, Gabre, Gas2l2, Gcgr, Gfpt2, Ggt6, Glyat, Glyctk, Gnai3,
Gnb2, Gnptg, Gns, Gpam, Gpbar1, Gpd1, Gpt, Gpt2, Gpx3, Grk3, Gtf2h1, Gys2, Hacd2, Hacl2, Hapstr1, Hcar2, Hdac5, Hebp2, Hepacam, Hexa, Hif3a, Hoga1, Hook2, Hoxc5, Hpn,
Hps5, Hsf4, Hspb7, Igfbp6, Ilf3, Iqsec3, Irak3, Irx6, Itga7, Kat5, Kcnip2, Kcnu1, Kdm4c, Klb, Klhl31, Lamp1, Lats2, Lcn12, Lep, Lgals12, Lilra5, Lilra6, Lipe, Lpl, Lrat,
Ltap1, Lvrn, Lypd1, Lzts2, Mapk3, Marchf8, Marf1, Mcoln1, Me3, Med28, Meltf, Mesp1, Mfap5, Mgst1, Micos13, Mknk1, Mlph, Morc2a, Morc2b, Mpst, Mrap, Mras, Mrln, Mro, Mroh1,
Mrpl27, Mtarc1, Mtm1, Naa50, Nat8l, Ndrg4, Npr1, Npy1r, Nqo2, Nr1h3, Nthl1, Nudcd3, Ogdhl, Oplah, Osgep, Parvb, Pck1, Pck2, Pcolce2, Pcx, Pcyt2, Pde3b, Pde8b, Pdgfb, Pet117,
Pfkfb1, Phf3, Phldb1, Pias4, Picalm, Pip4k2c, Pira2, Pirb, Pkn1, Pla2g2a, Plaat3, Plaat5, Pld3, Pld6, Plekhg6, Plekhh1, Plin1, Plin4, Plin5, Pnpla2, Pnpla3, Pparg, Ppcs, Ppp1r13l, Ppp1r1a,
Prap1, Prkar2b, Prrt4, Psme3ip1, Ptbp1, Pth1r, Ptprs, Pwp1, Qtrt1, Rab5a, Ranbp3, Rasl10b, Rassf2, Rassf4, Rbp4, Rc3h2, Rcan3, Rdh5, Relb, Retsat, Rgl1, Rgl3, Rhno1, Ric1, Ripor3,
Rnf157, Rnf220, Rragb, Rspry1, S100b, Sae1, Scd2, Scd4, Scnn1a, Scpep1, Scrn2, Sdf4, Sema4c, Sgk2, Sgo1, She, Shmt1, Sirt1, Slc13a3, Slc19a3, Slc25a1, Slc25a10, Slc25a18, Slc25a34, Slc29a2,
Slc29a4, Slc2a4, Slc35f6, Slc36a1, Slc61a1, Slc7a10, Slc7a6, Slpi, Sms, Snrpa, Speg, Spocd1, Spred3, Spx, Srcin1, Ssc4d, St3gal5, Stat5a, Stbd1, Stx4a, Sub1, Sult3a1, Sult3a2, Sult5a1, Supt16,
Supv3l1, Syne3, Tada1, Taf6l, Tdg, Terb1, Thrsp, Timm13, Timp4, Tmc6, Tmem132c, Tmem145, Tmem150a, Tmem258, Tmem37, Tmem52, Tmem74b, Tmem88, Tnpo2, Tns2, Tom1, Tom1l2, Trarg1, Trf, Trim55,
Trp53i11, Trp53i13, Trub2, Tsc2, Tsku, Tsr3, Tulp3, Ubap2, Ubap2l, Ube2b, Ube4b, Uqcc6, Uqcrc2, Ushbp1, Usp28, Usp32, Usp9x, Wasf3, Washc2, Wdr62, Wdr81, Wdr93, Wnt11, Ybx2, Ykt6,
Zfp292, Zfp335, Zfp512, Zmynd12

Confidence E, positive mode of regulation (1):
- Txnip (thioredoxin interacting protein)
